Organism: Rattus norvegicus
Source: Gene Ontology annotations
Aspect: biological process
Evidence codes: ISO sequence orthology; NAS non-traceable author statement

Genes annotated directly (6):
- Rps27 (ribosomal protein S27): involved in, ISO
- Rpl22 (ribosomal protein L22): involved in, ISO
- Rps13 (ribosomal protein S13): involved in, NAS PMID:15020595
- Rpl11 (ribosomal protein L11): involved in, NAS PMID:15020595
- Rplp0 (ribosomal protein lateral stalk subunit P0): involved in, NAS PMID:14532281
- Rpl18 (ribosomal protein L18): involved in, NAS PMID:15020595

GO term: translation at presynapse
Translation that occurs at the presynapse.
Identifier: GO:0140236
Parent terms: is a translation at synapse
